MP_INCREASED_SUSCEPTIBILITY_TO_XENOBIOTIC_INDUCED_MORBIDITY_MORTALITY
Mus musculus, MSigDB 2026.2.Mm, Mammalian Phenotype Ontology

decrease in the amount of a compound foreign to living organisms required to cause death or diseased state

Exact source: MP:0009766

Members (134):
Tigar, Rhbdd3, Rbfox3, Nos1ap, Pglyrp4, Muc2, Il12a, Nfe2l2, Dclre1a, Hpcal1, Abcc1, Pcsk1, Sod1, Pparg, Rad54b, Fan1, Pglyrp2, Pnpla6, Usp38, Skil, Slc5a7, Fyn, Crlf2, Gnai2, Fads1,
Srxn1, Parg, Anxa1, Rad54l, Cdkn1a, Grm7, Ercc1, Lat2, Mus81, Trp53, Socs1, Yipf6, Sbspon, Gsta3, Mmp7, Ahr, Glp2r, Mir139, Xpo7, Cd209a, Rnf186, Wwp2, Ffar2, Gatm, Foxo3,
Ltb, Als2, Tpmt, Cpa3, Atp1a3, Mbtps1, Ociad1, Alg13, Il12b, Mir144, Il23a, Klk8, Plcl1, Cdadc1, Hp, Cacna1a, Nwd1, Utrn, Ache, Echs1, Zfp148, Uimc1, Il27ra, Pglyrp3, Htr7,
Ryr1, Rgs4, Pglyrp1, Bag5, Htr2c, Npy2r, Faim, Mto1, Sdc4, Dock2, Blmh, Hgfac, Mmp9, Ing4, Nrg1, Gclm, Mst1r, B3gnt6, Lemd2, Tiparp, Nlrp6, Dusp1, Mecom, Ang, Vasn,
Kcnk2, Atf6, Kif4, Kit, Sirt2, Adh5, Npas4, Mir451a, Abcb6, Ptgs2, Slc4a1, Vdr, Nod2, Fah, Cnr1, Ivns1abp, Trp53inp1, Tslp, Slc25a47, Ptgs1, Jam2, Brca1, Rhbdd1, Rangrf, Apod,
Cyp2e1, Map3k8, Fpr2, Irf1, Ighg1, Ip6k2, Bche, Ifng, Il6st
